Gene set: SENP2
Species: Homo sapiens
Database: Harmonizome dataset Pathway Commons Protein-Protein Interactions
Description: SUMO1/sentrin/SMT3 specific peptidase 2. SUMO1 (UBL1; MIM 601912) is a small ubiquitin-like protein that can be covalently conjugated to other proteins. SENP2 is one of a group of enzymes that process newly synthesized SUMO1 into the conjugatable form and catalyze the deconjugation of SUMO1-containing species.[supplied by OMIM, Apr 2004] (NCBI Entrez Gene Database, 59343)
Link: http://www.ncbi.nlm.nih.gov/gene/59343
Set type: interacting protein
Association: protein-protein associations from low-throughput or high-throughput protein-protein interaction data
Measurement: association by data aggregation

Genes (21):
HNRNPK CDK5RAP2 SUMO2 TRIM63 DAXX RANGAP1 CDCA5 SUMO3 APP IKBKG NRF1 SMAD2 PML SUMO1 NEDD4L CHEK1 HIPK2 AXIN1 NUP153 ELAVL1 TPD52
